Aspergillus nomiae NRRL 13137: curated Gene Ontology annotations
Source: UniProt-GOA
Evidence codes: ISS sequence or structural similarity

sterol 14-demethylase activity (molecular function, GO:0008398)
- rstn2 (Sterol 14-alpha demethylase rstn2): enables, ISS
